GO Cellular Component Annotations 2015
Organism: Homo sapiens
Source: Harmonizome

## utp-c complex
A protein complex that forms a subcomplex of the 90S preribosome. In S. cerevisiae, it is composed of Rrp7p, Utp22p, Ckb1p, Cka1p, Ckb2p and Cka2p. (Gene Ontology, GO_0034456)
Genes: NOL6, RRP7A

## stereocilium membrane
The portion of the plasma membrane surrounding a stereocilium. (Gene Ontology, GO_0060171)
Genes: RIPOR2, MYO1C, USH2A

## viral factory
An intracellular compartment in a host cell which increases the efficiency of viral replication and/or assembly, and shields the virus from host defenses. Viral factories can be either cytoplasmic or nuclear and often arise from extensive rearrangement of host cell cytoskeletal and/or cell membrane compartments. (Gene Ontology, GO_0039713)
Genes: BICD1

## integral component of cell outer membrane
The component of the cell outer membrane consisting of the gene products that have some part that penetrates at least one leaflet of the membrane bilayer. This component includes gene products that are buried in the bilayer with no exposure outside the bilayer. (Gene Ontology, GO_0045203)
Genes: SGMS2

## traf2-gstp1 complex
A protein complex comprising tumor necrosis factor (TNF) receptor-associated factor 2 (TRAF2) and glutathione S-transferase pi 1 (GSTP1). This complex is thought to disrupt the TNF signaling cascade, thus down-regulating inflammatory responses. (Gene Ontology, GO_0097057)
Genes: GSTP1, TRAF2

## phagocytic vesicle lumen
The volume enclosed by the membrane of a phagocytic vesicle. (Gene Ontology, GO_0097013)
Genes: LTF

## ryanodine receptor complex
A voltage-gated calcium-release channel complex of the sarcoplasmic or endoplasmic reticulum. It plays an important role in the excitation-contraction (E-C) coupling of muscle cells. RyR comprises a family of ryanodine receptors, widely expressed throughout the animal kingdom. (Gene Ontology, GO_1990425)
Genes: NOS1

## grb2-egfr complex
A protein complex that contains the epidermal growth factor receptor (EGFR) and Grb2, and is involved in linking EGFR activation to the p21-Ras pathway. (Gene Ontology, GO_0070436)
Genes: GRB2, TNK2

## growth hormone receptor complex
A receptor complex that consists of two identical subunits and binds growth hormone. (Gene Ontology, GO_0070195)
Genes: GHR

## multivesicular body, internal vesicle
A membrane-bounded vesicle wholly contained within a multivesicular body. (Gene Ontology, GO_0097487)
Genes: CD63

## basal cortex
The region that lies just beneath the plasma membrane on the basal edge of a cell. (Gene Ontology, GO_0045180)
Genes: GCK, MARK2, PKD2

## sperm mitochondrial sheath
The tightly packed helical sheath of ATP-producing mitochondria restricted to the midpiece of the sperm flagellum. (Gene Ontology, GO_0097226)
Genes: AK2

## positive transcription elongation factor complex b
A transcription elongation factor complex that facilitates the transition from abortive to productive elongation by phosphorylating the CTD domain of the large subunit of DNA-directed RNA polymerase II, holoenzyme. Contains cyclin T and a cyclin-dependent protein kinase catalytic subunit. (Gene Ontology, GO_0008024)
Genes: BRD4, CCNT1, CDK9, SNW1, TAF7

## alpha dna polymerase:primase complex
A complex of four polypeptides, comprising large and small DNA polymerase alpha subunits and two primase subunits, which catalyzes the synthesis of an RNA primer on the lagging strand of replicating DNA; the smaller of the two primase subunits alone can catalyze oligoribonucleotide synthesis. (Gene Ontology, GO_0005658)
Genes: HELB, MCM3, POLA1, POLA2

## nuclear rna-directed rna polymerase complex
A complex required for RNAi mediated heterochromatin assembly. In S. pombe this contains RNA-directed RNA polymerase, a putative helicase and a protein containing a pap25 associated domain. (Gene Ontology, GO_0031380)
Genes: TENT2

## zeta dna polymerase complex
A heterodimeric DNA polymerase complex that catalyzes error-prone DNA synthesis in contexts such as translesion synthesis and double-stranded break repair. First characterized in Saccharomyces, in which the subunits are Rev3p and Rev7p; a third protein, Rev1p, is often associated with the polymerase dimer. (Gene Ontology, GO_0016035)
Genes: NEXMIF, MAD2L2, REV3L

## rna-directed rna polymerase complex
A protein complex that possesses RNA-directed RNA polymerase activity. (Gene Ontology, GO_0031379)
Genes: TENT2, TERT

## rna polymerase i core factor complex
A RNA polymerase I-specific transcription factor complex that is required for the transcription of rDNA by RNA polymerase I. In yeast the complex consists of Rrn6p, Rrn7p, and Rrn11p. (Gene Ontology, GO_0070860)
Genes: TAF1B

## rna polymerase transcription factor sl1 complex
A RNA polymerase I-specific transcription factor complex that contains the TATA-box-binding protein (TBP) and at least three TBP-associated factors including proteins known in mammals as TAFI110, TAFI63 and TAFI48. (Gene Ontology, GO_0005668)
Genes: TAF1D

## rna polymerase ii transcription repressor complex
A protein complex, located in the nucleus, that possesses activity that prevents or downregulates transcription from a RNA polymerase II promoter. (Gene Ontology, GO_0090571)
Genes: LIN52, TBX15

## protein c inhibitor-coagulation factor xa complex
A heterodimeric protein complex that contains protein C inhibitor (SERPINA5) and coagulation factor Xa (F10); formation of the complex inhibits the serine protease activity of coagulation factor Xa. (Gene Ontology, GO_0097182)
Genes: SERPINA5

## crd-mediated mrna stability complex
A protein complex that binds to, and promotes stabilization of, mRNA molecules containing the coding region instability determinant (CRD). In human, IGF2BP1 and at least four additional proteins: HNRNPU, SYNCRIP, YBX1, and DHX9. (Gene Ontology, GO_0070937)
Genes: CSDE1, DHX9, HNRNPU, IGF2BP1, SYNCRIP, YBX1

